Organism: Homo sapiens
Source: Enrichr library Rare Diseases AutoRIF ARCHS4 Predictions
Set type: genes associated with a disease
Resource: https://amp.pharm.mssm.edu/geneshot/

Genes (200):
ABCD1, ACP2, ACP5, ADAP2, ADM, AHRR, AMPD3, ANO6, ANPEP, ANXA5, ARHGAP31, ASAH1, BCL3, BRI3, C1QA, C1QC, C3AR1, C5AR1, CA3, CAPG, CCR1, CCR5, CCRL2, CD14, CD163,
CD163L1, CD4, CD63, CD68, CD9, CDKN1A, CEBPB, CHMP4B, CHST7, CMKLR1, COL4A3, COL4A4, COL8A2, CREG1, CSF1R, CTSA, CTSB, CTSD, CTSL, CTSZ, CXCL16, CYP1B1, DAB2, DRAM1, EHD1,
EMILIN2, ENG, EXOC3, FAM20C, FCER1G, FCGRT, FGF10, FLVCR2, FOLR2, FPR3, FTH1, FTL, FUCA1, GAA, GM2A, GNS, GPNMB, GPR84, GPX1, GRINA, GRN, GSTO1, GSTP1, HEXA, HEXB,
HS1BP3, ICAM1, IER3, IFI30, IFNGR2, IL13RA1, IRAK2, ITGB5, KIFC3, KMO, KRT40, LACC1, LACTB, LAMP1, LATS2, LCNL1, LGMN, LHFPL2, LILRB2, LILRB4, LILRB5, LONRF3, MAFB, MAFG, MAN2B1,
MAP2K3, MAPKAPK2, MCOLN1, METRNL, MGARP, MGAT1, MITF, MMP14, MMP19, MMP9, MOB3C, MS4A4A, MSC, MYOC, NINJ1, NPC2, NPL, NR1H3, NUCB1, OSGIN1, P2RY6, PDCD1LG2, PDGFB, PEPD, PFKFB3,
PI4K2A, PILRA, PKD2L1, PLA2G7, PLAUR, PLEKHM2, PLEKHO2, PLXND1, PPARD, PPIF, PSAP, PXDC1, RAB20, RAB32, RAB3IL1, RAB5C, RAB7B, RILP, RNASE1, RNF144B, RNF19B, RNH1, RP11-295K3.1, RP11-443P15.2, S100A11,
SCPEP1, SEMA6B, SERPINB8, SIGLEC1, SIGLEC9, SIRPA, SLC15A3, SLC20A2, SLC36A1, SLC39A13, SLC43A2, SMIM3, SNX9, SORBS3, SPHK1, SPSB1, SQOR, SQSTM1, SRC, SRXN1, ST6GALNAC2, STAB1, STK40, STOM, TBC1D2,
TESK1, THBD, TICAM1, TMBIM1, TMEM114, TMEM127, TMEM51, TNFAIP2, TNFRSF1A, TNIP1, TNS3, TOM1, TPP1, TPRA1, TREM2, TRIP10, TSPAN4, UAP1L1, UBTD1, UNC93B1, USP12, VMO1, VSIG4, ZC3H12A, ZMYND15

Set: Corneal endothelial dystrophy type 2
